Disease: Broca Aphasia
Species: Homo sapiens
Database: DisGeNET, all sources
UMLS: C0003550
Class: Mental or Behavioral Dysfunction

Score 0.1 to 0.3 (10):
- MAPT (microtubule associated protein tau)
- GJB1 (gap junction protein beta 1)
- GRN (granulin precursor)
- PSEN1 (presenilin 1)
- VCP (valosin containing protein)
- CHMP2B (charged multivesicular body protein 2B)
- TREM2 (triggering receptor expressed on myeloid cells 2)
- TMEM106B (transmembrane protein 106B)
- FA2H (fatty acid 2-hydroxylase)
- C9orf72 (C9orf72-SMCR8 complex subunit)

Score below 0.1, mostly text-mined (1):
IFNG
